# Salivary Gland Neoplasms

Organism: Homo sapiens
Source: DisGeNET, curated associations
Class: Neoplastic Process

Associated genes (47):
- CTNNB1 (catenin beta 1): score 0.31; CGI; 0 papers
- DAPK1 (death associated protein kinase 1): score 0.31; CTD; 1 papers
- JAG1 (jagged canonical Notch ligand 1): score 0.30; CTD; 1 papers
- AQP1 (aquaporin 1 (Colton blood group)): score 0.30; CTD; 1 papers
- CCND1 (cyclin D1): score 0.30; CTD; 1 papers
- CDH1 (cadherin 1): score 0.30; CTD; 1 papers
- VCAN (versican): score 0.30; CTD; 1 papers
- MARK2 (microtubule affinity regulating kinase 2): score 0.30; CTD; 1 papers
- EN1 (engrailed homeobox 1): score 0.30; CTD; 1 papers
- FANCA (FA complementation group A): score 0.30; CTD; 1 papers
- FAT1 (FAT atypical cadherin 1): score 0.30; CTD; 1 papers
- GAS2 (growth arrest specific 2): score 0.30; CTD; 1 papers
- GAS6 (growth arrest specific 6): score 0.30; CTD; 1 papers
- GUCY1A1 (guanylate cyclase 1 soluble subunit alpha 1): score 0.30; CTD; 1 papers
- IGFBP2 (insulin like growth factor binding protein 2): score 0.30; CTD; 1 papers
- ITGB4 (integrin subunit beta 4): score 0.30; CTD; 1 papers
- KRT5 (keratin 5): score 0.30; CTD; 1 papers
- KRT15 (keratin 15): score 0.30; CTD; 1 papers
- MARCKS (myristoylated alanine rich protein kinase C substrate): score 0.30; CTD; 1 papers
- PDZK1 (PDZ domain containing 1): score 0.30; CTD; 1 papers
- SERPINF1 (serpin family F member 1): score 0.30; CTD; 1 papers
- PRKD1 (protein kinase D1): score 0.30; CTD; 1 papers
- PYGB (glycogen phosphorylase B): score 0.30; CTD; 1 papers
- ST3GAL4 (ST3 beta-galactoside alpha-2,3-sialyltransferase 4): score 0.30; CTD; 1 papers
- SON (SON DNA and RNA binding protein): score 0.30; CTD; 1 papers
- SOX4 (SRY-box transcription factor 4): score 0.30; CTD; 1 papers
- SOX11 (SRY-box transcription factor 11): score 0.30; CTD; 1 papers
- TOP2A (DNA topoisomerase II alpha): score 0.30; CTD; 1 papers
- HOMER3 (homer scaffold protein 3): score 0.30; CTD; 1 papers
- ESPL1 (extra spindle pole bodies like 1, separase): score 0.30; CTD; 1 papers
- SPEN (spen family transcriptional repressor): score 0.30; CGI; 0 papers
- MLC1 (modulator of VRAC current 1): score 0.30; CTD; 1 papers
- RBFOX2 (RNA binding fox-1 homolog 2): score 0.30; CTD; 1 papers
- ZIM2 (zinc finger imprinted 2): score 0.30; CTD; 1 papers
- PCSK1N (proprotein convertase subtilisin/kexin type 1 inhibitor): score 0.30; CTD; 1 papers
- IRX4 (iroquois homeobox 4): score 0.30; CTD; 1 papers
- ISYNA1 (inositol-3-phosphate synthase 1): score 0.30; CTD; 1 papers
- DTL (denticleless E3 ubiquitin protein ligase adapter): score 0.30; CTD; 1 papers
- GINS2 (GINS complex subunit 2): score 0.30; CTD; 1 papers
- BCL11A (BCL11 transcription factor A): score 0.30; CTD; 1 papers
- STAG3L1 (STAG3 cohesin complex component like 1 (pseudogene)): score 0.30; CTD; 1 papers
- MIER2 (MIER family member 2): score 0.30; CTD; 1 papers
- SLC24A3 (solute carrier family 24 member 3): score 0.30; CTD; 1 papers
- EFHD1 (EF-hand domain family member D1): score 0.30; CTD; 1 papers
- WNT5B (Wnt family member 5B): score 0.30; CTD; 1 papers
- NETO2 (neuropilin and tolloid like 2): score 0.30; CTD; 1 papers
- ASPM (assembly factor for spindle microtubules): score 0.30; CTD; 1 papers

UMLS: C0036095
